Persistent left superior vena cava
Homo sapiens, Human Phenotype Ontology gene annotations

A rare congenital vascular anomaly that results when the left superior cardinal vein caudal to the innominate vein fails to regress.

Identifier: HP:0005301
Synonyms: PLSVC
Parent terms: is a Abnormal superior vena cava morphology
Child terms with annotated genes: Bilateral superior vena cava (17)

Genes with this phenotype in their diseases (76):
- ADH5 (alcohol dehydrogenase 5 (class III), chi polypeptide): AMED syndrome, digenic (OMIM:619151, 1/7)
- ALPK3 (alpha kinase 3): cardiomyopathy, familial hypertrophic 27 (OMIM:618052, 1/1)
- ATN1 (atrophin 1): congenital hypotonia, epilepsy, developmental delay, and digital anomalies (OMIM:618494, 1/8)
- BRWD1 (bromodomain and WD repeat domain containing 1): Primary ciliary dyskinesia (ORPHA:244, very rare)
- CCDC39 (coiled-coil domain 39 molecular ruler complex subunit): Primary ciliary dyskinesia (ORPHA:244, very rare)
- CCDC40 (coiled-coil domain 40 molecular ruler complex subunit): Primary ciliary dyskinesia (ORPHA:244, very rare)
- CCNO (cyclin O): Primary ciliary dyskinesia (ORPHA:244, very rare)
- CFAP221 (cilia and flagella associated protein 221): Primary ciliary dyskinesia (ORPHA:244, very rare)
- CFAP298 (cilia and flagella associated protein 298): Primary ciliary dyskinesia (ORPHA:244, very rare)
- CFAP300 (cilia and flagella associated protein 300): Primary ciliary dyskinesia (ORPHA:244, very rare)
- CFAP74 (cilia and flagella associated protein 74): Primary ciliary dyskinesia (ORPHA:244, very rare)
- CLXN (calaxin): ciliary dyskinesia, primary, 53 (OMIM:620642, 1/3); Primary ciliary dyskinesia (ORPHA:244, very rare)
- CREBBP (CREB binding lysine acetyltransferase): Rubinstein-Taybi syndrome due to CREBBP mutations (OMIM:180849, 1/4)
- DAW1 (dynein assembly factor with WD repeats 1): Primary ciliary dyskinesia (ORPHA:244, very rare)
- DNAAF1 (dynein axonemal assembly factor 1): Primary ciliary dyskinesia (ORPHA:244, very rare)
- DNAAF11 (dynein axonemal assembly factor 11): Primary ciliary dyskinesia (ORPHA:244, very rare)
- DNAAF19 (dynein axonemal assembly factor 19): Primary ciliary dyskinesia (ORPHA:244, very rare)
- DNAAF2 (dynein axonemal assembly factor 2): Primary ciliary dyskinesia (ORPHA:244, very rare)
- DNAAF3 (dynein axonemal assembly factor 3): Primary ciliary dyskinesia (ORPHA:244, very rare)
- DNAAF4 (dynein axonemal assembly factor 4): Primary ciliary dyskinesia (ORPHA:244, very rare)
- DNAAF5 (dynein axonemal assembly factor 5): Primary ciliary dyskinesia (ORPHA:244, very rare)
- DNAAF6 (dynein axonemal assembly factor 6): Primary ciliary dyskinesia (ORPHA:244, very rare)
- DNAH1 (dynein axonemal heavy chain 1): Primary ciliary dyskinesia (ORPHA:244, very rare)
- DNAH11 (dynein axonemal heavy chain 11): Primary ciliary dyskinesia (ORPHA:244, very rare)
- DNAH5 (dynein axonemal heavy chain 5): Primary ciliary dyskinesia (ORPHA:244, very rare)
- DNAH7 (dynein axonemal heavy chain 7): Primary ciliary dyskinesia (ORPHA:244, very rare)
- DNAH9 (dynein axonemal heavy chain 9): Primary ciliary dyskinesia (ORPHA:244, very rare)
- DNAI1 (dynein axonemal intermediate chain 1): Primary ciliary dyskinesia (ORPHA:244, very rare)
- DNAI2 (dynein axonemal intermediate chain 2): Primary ciliary dyskinesia (ORPHA:244, very rare)
- DNAJB13 (DnaJ heat shock protein family (Hsp40) member B13): Primary ciliary dyskinesia (ORPHA:244, very rare)
- DNAL1 (dynein axonemal light chain 1): Primary ciliary dyskinesia (ORPHA:244, very rare)
- DOT1L (DOT1 like histone lysine methyltransferase): Nil-Deshwar neurodevelopmental syndrome (OMIM:621265, 1/5)
- DRC1 (dynein regulatory complex subunit 1): Primary ciliary dyskinesia (ORPHA:244, very rare)
- DRC2 (dynein regulatory complex subunit 2): Primary ciliary dyskinesia (ORPHA:244, very rare)
- DRC4 (dynein regulatory complex subunit 4): Primary ciliary dyskinesia (ORPHA:244, very rare)
- EP300 (EP300 lysine acetyltransferase): Rubinstein-Taybi syndrome due to CREBBP mutations (OMIM:180849, 1/4)
- ERCC8 (ERCC excision repair 8, CSA ubiquitin ligase complex subunit): Cockayne syndrome type 1 (OMIM:216400, 1/2)
- FOXF1 (forkhead box F1): alveolar capillary dysplasia with misalignment of pulmonary veins (OMIM:265380, 3/37)
- FOXJ1 (forkhead box J1): Primary ciliary dyskinesia (ORPHA:244, very rare)
- GAS2L2 (growth arrest specific 2 like 2): Primary ciliary dyskinesia (ORPHA:244, very rare)
- GNB2 (G protein subunit beta 2): neurodevelopmental disorder with hypotonia and dysmorphic facies (OMIM:619503, 1/12)
- HYAL2 (hyaluronidase 2): Muggenthaler-Chowdhury-Chioza syndrome (OMIM:621063, 2/6)
- HYDIN (HYDIN axonemal central pair apparatus protein): Primary ciliary dyskinesia (ORPHA:244, very rare)
- LRRC56 (leucine rich repeat containing 56): Primary ciliary dyskinesia (ORPHA:244, very rare)
- MCIDAS (multiciliate differentiation and DNA synthesis associated cell cycle protein): Primary ciliary dyskinesia (ORPHA:244, very rare)
- MID1 (midline 1): Opitz GBBB syndrome (ORPHA:2745, occasional)
- NEK10 (NIMA related kinase 10): Primary ciliary dyskinesia (ORPHA:244, very rare)
- NME5 (NME/NM23 family member 5): Primary ciliary dyskinesia (ORPHA:244, very rare)
- NME8 (NME/NM23 family member 8): Primary ciliary dyskinesia (ORPHA:244, very rare)
- ODAD1 (outer dynein arm docking complex subunit 1): Primary ciliary dyskinesia (ORPHA:244, very rare); primary ciliary dyskinesia 20 (OMIM:615067, 1/16)
- ODAD2 (outer dynein arm docking complex subunit 2): Primary ciliary dyskinesia (ORPHA:244, very rare)
- ODAD3 (outer dynein arm docking complex subunit 3): Primary ciliary dyskinesia (ORPHA:244, very rare)
- ODAD4 (outer dynein arm docking complex subunit 4): Primary ciliary dyskinesia (ORPHA:244, very rare)
- OFD1 (OFD1 centriole and centriolar satellite protein): Primary ciliary dyskinesia (ORPHA:244, very rare)
- PLXND1 (plexin D1): Common arterial trunk (ORPHA:3384, occasional)
- RAI1 (retinoic acid induced 1): PMP22-RAI1 contiguous gene duplication syndrome (ORPHA:477817, occasional)
- RBM10 (RNA binding motif protein 10): TARP syndrome (ORPHA:2886, very frequent); TARP syndrome (OMIM:311900)
- RPGR (retinitis pigmentosa GTPase regulator): Primary ciliary dyskinesia (ORPHA:244, very rare)
- RSPH1 (radial spoke head component 1): Primary ciliary dyskinesia (ORPHA:244, very rare)
- RSPH3 (radial spoke head 3): Primary ciliary dyskinesia (ORPHA:244, very rare)
- RSPH4A (radial spoke head component 4A): Primary ciliary dyskinesia (ORPHA:244, very rare)
- RSPH9 (radial spoke head component 9): Primary ciliary dyskinesia (ORPHA:244, very rare)
- SMAD2 (SMAD family member 2): congenital heart defects, multiple types, 8, with or without heterotaxy (OMIM:619657, 1/5)
- SMG8 (SMG8 nonsense mediated mRNA decay factor): Alzahrani-Kuwahara syndrome (OMIM:619268, 1/9)
- SPAG1 (sperm associated antigen 1): Primary ciliary dyskinesia (ORPHA:244, very rare)
- SPEF2 (sperm flagellar and cilia associated 2): Primary ciliary dyskinesia (ORPHA:244, very rare)
- SRCAP (Snf2 related CREBBP activator protein): Floating-Harbor syndrome (OMIM:136140, 1/13); Floating-Harbor syndrome (ORPHA:2044, very rare)
- STK36 (serine/threonine kinase 36): Primary ciliary dyskinesia (ORPHA:244, very rare)
- TBX5 (T-box transcription factor 5): Holt-Oram syndrome (OMIM:142900, 4/39)
- TMEM260 (transmembrane protein 260): structural heart defects and renal anomalies syndrome (OMIM:617478, 1/4)
- TTC12 (tetratricopeptide repeat domain 12): Primary ciliary dyskinesia (ORPHA:244, very rare)
- UQCRFS1 (ubiquinol-cytochrome c reductase, Rieske iron-sulfur polypeptide 1): mitochondrial complex III deficiency, nuclear type 10 (OMIM:618775, 1/2)
- WT1 (WT1 transcription factor): Meacham Winn Culler Syndrome (OMIM:608978, 1/13)
- ZIC3 (Zic family zinc finger 3): VACTERL association, X-linked, with or without hydrocephalus (OMIM:314390, 1/1)
- ZMYND10 (zinc finger MYND-type containing 10): Primary ciliary dyskinesia (ORPHA:244, very rare)
- ZNF699 (zinc finger protein 699): DEGCAGS syndrome (OMIM:619488, 1/13)

Further genes annotated to more specific terms (15):
- UGGT1 (UDP-glucose glycoprotein glucosyltransferase 1)
- TM2D3 (TM2 domain containing 3)
- ACVR2B (activin A receptor type 2B)
- NCAPG2 (non-SMC condensin II complex subunit G2)
- RNU5B-1 (RNA, U5B small nuclear 1)
- CWC27 (CWC27 spliceosome associated cyclophilin)
- MED25 (mediator complex subunit 25)
- KDM6B (lysine demethylase 6B)
- LRPPRC (leucine rich pentatricopeptide repeat containing)
- PRKACB (protein kinase cAMP-activated catalytic subunit beta)
- SLC29A3 (solute carrier family 29 member 3)
- CFC1 (cryptic, EGF-CFC family member 1)
- CIROP (ciliated left-right organizer metallopeptidase)
- CIROZ (ciliated left-right organizer protein containing ZP-N domains)
- FADD (Fas associated via death domain)
